Organism: Homo sapiens
Source: Enrichr library Rare Diseases GeneRIF ARCHS4 Predictions
Set type: genes associated with a disease
Resource: https://www.ncbi.nlm.nih.gov/gene/about-generif

Genes (200):
AQP12B, SEC16B, AMY2A, SNX9, TNFRSF14, NR5A2, TNFSF10, AOC1, TNIP1, SERPINA1, CPA1, CASP5, IL15RA, NR1I2, GBA3, CTRC, DEFA6, BCL3, CD274, CPA2, EPS8L3, PNLIPRP2, XPNPEP2, ALDOB, UGT2A3,
STAT6, CUZD1, PLA2G1B, MGAT1, EPB41L4B, DEFA5, OGFR, GSTA1, ANXA11, CDH17, COXFA4L3, GPX2, PARP12, GUCA2A, FAM3B, DGAT1, TMEM37, CDHR2, UBD, SERPINI2, APOL6, CHMP4B, TBC1D2B, KCNQ1, VDR,
ZC3H12A, MOGAT2, MAPK13, PHGR1, AKR7A3, BTNL8, SELENOP, KLK1, CCL15-CCL14, TSPAN8, SLC5A1, CLDN23, CLRN3, SBNO2, IL22RA1, PLS1, AGPAT2, RNF19B, IL4R, TMEM176A, STAT3, BTNL3, PCK1, TMBIM1, CREB3L3,
PNLIPRP1, PRSS3, LGALS4, FCGRT, TOM1, CELA2B, ADAMDEC1, SUSD6, CEL, LGALS2, CLDN2, MVP, MUC13, NR1H4, OLFM4, ICAM1, CDHR5, KRT20, RETSAT, SQOR, RP11-331F4.4, TRAF1, REG1B, NUCB1, GP2,
MISP, ERP27, CTRB2, SERPINA3, SDCBP2, GNA11, CDX1, SRC, SQSTM1, PIM3, ESRRA, AKR1C3, RAPGEF1, PCK2, GBP2, SYCN, HNF4A, PRAP1, DTX3L, CTSH, PRSS2, SPSB1, FURIN, SPINK1, PNLIP,
CLCA1, PLA2G2A, NHERF4, CELA3A, PRSS3P2, HHLA2, ACSL5, ENTPD8, MYO1A, PDIA2, CELA3B, DNM2, DUOX2, GUCY2C, AMN, REG3A, CTSZ, ANXA4, MEP1A, MAPKAPK2, PARP10, RELB, SECTM1, CTRL, BNIP5,
DPEP1, TICAM1, CLPS, MAOA, MSC, UNC5CL, EPCAM, SLC39A5, REG3G, ANPEP, PRSS1, CFB, KHNYN, TMEM127, ST14, GAK, PRR15L, IFNGR2, CYP4F12, PFKFB3, TMIGD1, CLDN7, PTPRH, MUC3A, SI,
REG1A, TMEM51, CDX2, DUOXA2, CPB1, LRP10, ZG16, CELA2A, C1QC, TAP1, ACADVL, TEP1, AMY2B, AADAC, NFKB2, GPA33, RBPJL, SLC6A19, ELF3, MYO1D, CES2, CTRB1, C1orf115, DMBT1, REG1CP

Gene list: Pancreatitis pediatric
